# Knl1/Spc105 complex

Organism: Macaca mulatta
Source: Gene Ontology annotations
Aspect: cellular component
Evidence codes: IEA electronic annotation

A kinetochore subcomplex that binds to centromeric chromatin and forms part of the outer kinetochore. It is involved in kinetochore-microtubule binding, recruiting microtubule binding outer kinetochore subunits. It is essential for kinetochore binding by components of the spindle assembly checkpoint. In humans, budding and fission yeast, it consists of KNL1/ZWINT, Spc105p/Kre28p and Spc7/Sos1, members of the Panther PTHR28260 and PTHR37329 families, respectively.

Genes annotated directly (2):
- KNL1 (kinetochore scaffold 1): part of, IEA
- ZWINT (ZW10 interacting kinetochore protein): part of, IEA

Identifier: GO:0180019
Synonyms: KNL-1 complex; KNL1 complex; Spc105 complex; Spc105p/Kre28p complex
Parent terms: is a protein-containing complex; part of outer kinetochore
